# ZFPM1 (zinc finger protein, FOG family member 1)

Organism: Homo sapiens
Source: ChEA3 tissue library, fibroblast
Content: genes co-expressed with the factor in samples of this tissue

Co-expressed genes (300):
IER5L, RPL28, TGFB1, TLE5, C8orf82, SOX12, CBARP, ZBTB7A, WIPF2, STAB1, ZNF777, PPDPF, ZC3H18, SSBP4, RARA, PTMS, FOXP4, YIPF2, ZNF865, NPRL3, SCAF1, JMJD8, SLC49A3, ABHD17A, ASB15,
RNF187, TTC28, PHLDA3, REXO1, CTU1, XXBAC-BCX105D18.9, SORBS3, MARK2, CUEDC1, MYL9, RP11-694O4.1, RAB11FIP3, FZR1, MARK4, WDTC1, RALY, H1-10, HSPA4, GNB2, SLC16A3, GPM6A, ECI1, INF2, FBRSL1, ERF,
ME2, IFITM10, MAVS, TSC22D4, DAPK3, LMOD3, EPN1, TRIOBP, NEGR1, FBRS, CTXN1, LRFN3, CCR10, LRP3, CCDC92, WIZ, BCAR1, EVA1B, PIK3R2, WIPF3, CES2, KLF16, MAPK7, ARL8A, TMEM240,
GPC1, NHERF2, CORO1B, RNPEPL1, CTDNEP1, CEP170B, CDK11B, BRICD5, ELL, LENG1, CISD3, CIC, CEBPB, USF2, TRIM8, LRP10, RAB11B, NCOR2, GRINA, UBXN6, RAI1, HIC1, PGAP6, UBALD1, FUZ,
PPP1R9B, MGRN1, NMT1, VTI1BP1, ZNF358, TAF10, GJD3, LTBP3, RABL6, MAMDC4, TPSG1, CLCN7, PPP1R12C, AKT1S1, MLLT3, MAP7D1, GNAI2, TNRC18, DMWD, SLC66A2, FSCN1, DDX54, NFIC, P2RY11, ZNF787,
HOMER3, ABCD1, CDC42EP5, LMF2, METRN, SART1, PLEKHM2, MLLT1, IRF2BPL, PRKACA, FOXP1, NUMBL, ZDHHC8, MIB2, SHB, MYPOP, IRX3, PCGF2, IRX2-DT, PIP5K1C, CSNK1G2, PNPLA2, ZMIZ2, SLC2A4RG, SKI,
PLCE1, CATSPERH, GS1-393G12.13, JUND, MGAT1, ZNF653, ZNF628, AP2A2, OTUD5, MZT2B, CCDC74BP1, EML6, MED25, SLC9A1, PLXNB2, TBC1D10B, PDAP1, SCYL1, DLGAP4, HPCA, CLPTM1, AP2A1, MEF2D, PPP6R1, BCL9L,
TRMT61A, RIN1, CNNM2, CLEC11A, NSMF, PRKCSH, SCAMP4, GNA11, DDRGK1, ZNF598, KIAA2013, RING1, OAF, IL17RA, VASN, EMILIN1, PACS1, AP5Z1, UBTF, KLF2, CASKIN2, CDC42EP1, TBKBP1, MIDN, EVI5L,
ANK3, TMEM259, PHRF1, ZFTRAF1, FAM107A, TMEM250, SF3A2, SH3GLB2, RAB11FIP1, RP11-196G11.1, PLCD3, RAD23A, SRC, STK11, ARHGDIA, STX5, TTYH3, MICALL2, TPH1, METRNL, RP11-216L13.17, AJM1, SIL1, ATG9A, SAMD14,
PNPLA6, ZSWIM9, EHD1, URM1, GTF2F1, THRA, DVL1, FKBP8, ATN1, LY6E, SLC2A4, ZBTB7B, MAP2K2, CARM1, IRF2BP1, VEGFB, SAMD1, DNASE2, CTIF, TOB2, SCARF2, PWWP2B, RAD9A, KDM4B, NEDD4L,
ZFAND3, EME2, GTPBP6, SYVN1, PRR12, SLC38A10, SYDE1, RNF168, HSPA1B, SLC4A2, MAN2B2, PRAG1, DRAP1, SLC12A4, DGKZ, BRD4, JDP2, CDC42BPB, RAB35, NXPH4, PML, MYO18A, MED16, MICALL1, WASF2,
NUCB1, AP3D1, CHMP4B, LZTS2, DGAT1, MBD3, RHOBTB2, SCRIB, SDF4, G6PD, HOXC9, AP5B1, PCSK7, OSBPL5, PPP1R14B, PLEKHO1, PPP1R37, LEMD2, HEXIM1, ACTN4, RRBP1, HSPB1, LPAR4, NLGN2, SUFU
